# Colonic Neoplasms

Organism: Homo sapiens
Source: Harmonizome dataset HuGE Navigator Gene-Phenotype Associations
Set type: phenotype
Association: gene-phenotype associations by automated GWAS curation
Measurement: genetic association by text-mining

Genes (317):
ABCB1, ABCC2, ABL1, ABRAXAS1, ACP1, ACVR2A, ACYP2, ADA, ADH1C, ADIPOQ, AGXT, AHR, AKT1, AKT2, ALCAM, ALDH1A1, ALDH2, ALOX12, ALOX5, AMACR, APC, APEX1, APOE, AR, ARL11,
ATM, ATP2A2, ATP2A3, ATR, AURKA, AXIN2, B2M, BAMBI, BAX, BMP1, BMP2, BMP4, BMPR1A, BMPR1B, BMPR2, BRAF, BRCA1, BRCA2, BTG4, CALB2, CAMK2N1, CASR, CCND1, CD24, CD44,
CD82, CDH1, CDK1, CDK7, CDKN2A, CES2, CHEK1, CHEK2, CLDN1, CLDN7, COMT, CRP, CTLA4, CXCL12, CXCL8, CXCR1, CXCR2, CXXC4, CYP17A1, CYP19A1, CYP1A1, CYP1B1, CYP24A1, CYP27B1, CYP2C8,
CYP2C9, CYP2R1, DHCR7, DHFR, DKC1, DKK2, DKK3, DLEU7, DNMT1, DNMT3B, DPP4, DPYD, DUSP1, DUSP2, DUSP4, DUSP6, DUSP7, EGF, EGFR, EIF4BP2, EIF4E, EIF4EBP2, EIF4EBP3, EPCAM, EPHX1,
ERBB2, ERCC1, ERCC2, ERCC4, ERCC5, ESR1, ESR2, F5, FARS2, FGFR1, FGFR3, FLT3, FOXC1, FRZB, FURIN, GADD45A, GALNT12, GC, GDF10, GHRL, GLI1, GNAS, GPX1, GPX2, GPX3,
GPX4, GSTM1, GSTP1, GSTT1, HABP4, HARS1, HFE, HPGD, HRAS, IFNG, IFNGR1, IFNGR2, IGF1, IGF1R, IGF2, IGF2R, IGFBP3, IKBKB, IL10, IL15, IL1B, IL1RN, IL22, IL23R, IL3,
IL4, IL6, IL6R, IRF2, IRF3, IRF4, IRF5, IRF8, IRS1, IRS2, ITGA1, ITGB1, JAK1, JAK2, KIT, KRAS, LAPTM4B, LCP1, LEP, LEPR, LGR5, LTBP1, LTBP4, MAP2K1, MAP3K1,
MAP3K10, MAP3K11, MAP3K2, MAP3K3, MAP3K7, MAP3K9, MAPK1, MAPK12, MAPK14, MAPK3, MAPK8, MBL2, MC4R, MET, MITF, MLH1, MSH2, MSH6, MSI1, MT-CO1, MT-CO2, MTHFD1, MTHFR, MTOR, MTR,
MTRR, MUTYH, MYC, NAT1, NAT2, NBN, NFKB1, NOD2, NOTCH2, NQO1, NR1I2, NRAS, NUDT1, OBSCN, ODC1, OGG1, PARP1, PDCD1, PDGFRA, PDK1, PIF1, PIK3CA, PIK3R1, PLS3, PMS2,
PNKP, POLD1, POLE, POMC, POU2AF3, PPARD, PPARG, PRKAA1, PRKAG2, PROM1, PTEN, PTGS1, PTGS2, PTPRJ, RAD23B, RAF1, RBL1, REEP6, RET, RETN, RFC1, RNF43, RPRM, RPS6KA1, RPS6KA2,
RPS6KB1, RPS6KB2, RUNX1, RUNX2, RUNX3, RXRA, SELE, SELENOF, SELENOH, SELENOS, SELENOW, SERPINA1, SFRP4, SHMT1, SMAD1, SMAD2, SMAD3, SMAD4, SMAD7, STAT4, STAT5A, STAT5B, STAT6, STK11, SULT1A1,
SULT1A2, TAC1, TCF7L2, TCN2, TDG, TELO2, TERT, TGFB1, TGFBR1, TGFBR2, THBS1, TLR2, TLR3, TLR4, TNF, TNFRSF17, TNFRSF1A, TP53, TSC1, TSC2, TXNRD1, TXNRD2, TXNRD3, TYK2, TYMS,
UGT1A, UGT1A1, UGT1A6, UGT1A7, UGT1A9, UGT2B17, UGT2B28, UIMC1, UMPS, VDR, VEGFA, WNT5B, XAF1, XPA, XPC, XRCC1, XRCC3
